Organism: Macaca mulatta
Source: Gene Ontology annotations
Aspect: biological process
Evidence codes: IEA electronic annotation

Genes annotated directly (3):
- SETD2 (SET domain containing 2, histone lysine methyltransferase): involved in, IEA
- VCP (valosin containing protein): involved in, IEA
- VCPIP1 (valosin containing protein interacting protein 1): involved in, IEA

Further genes annotated to more specific terms (9):
SPI1 CDK9 AURKB RNF4 VRK1 SIRT6 PIAS4 PRKACA JAK2

GO term: regulation of protein localization to chromatin
Any process that modulates the frequency, rate or extent of protein localization to chromatin.
Identifier: GO:1905634
Synonyms: regulation of protein localisation to chromatin
Parent terms: is a regulation of protein localization
Regulates: regulates protein localization to chromatin
Child terms with annotated genes: negative regulation of protein localization to chromatin (9); positive regulation of protein localization to chromatin (2)
